Organism: Homo sapiens
Source: Probes & Drugs

Targets (5):
- FTL (ferritin light chain): biochemical pActivity 4.5
- NPC1 (NPC intracellular cholesterol transporter 1): biochemical pActivity 5.6
- RAB9A (RAB9A, member RAS oncogene family): biochemical pActivity 5.3
- RORC (RAR related orphan receptor C): biochemical pActivity 5.3
- SMN1 (survival of motor neuron 1, telomeric): biochemical pActivity 4.9

Compound: SD 8339
